ADP-ribose diphosphatase activity (GO:0047631)
Homo sapiens, miEAA, GO Annotations indirect mature

microRNAs (31):
- hsa-miR-660-3p
- hsa-miR-1248
- hsa-miR-4433b-5p
- hsa-miR-532-3p
- hsa-miR-6868-3p
- hsa-miR-615-3p
- hsa-miR-218-5p
- hsa-miR-7977
- hsa-miR-4723-3p
- hsa-miR-6769b-3p
- hsa-miR-153-5p
- hsa-miR-1237-3p
- hsa-miR-34a-5p
- hsa-miR-1224-3p
- hsa-miR-1260a
- hsa-miR-423-3p
- hsa-miR-877-3p
- hsa-miR-323b-3p
- hsa-miR-5193
- hsa-let-7a-5p
- hsa-miR-1260b
- hsa-miR-6865-3p
- hsa-miR-4286
- hsa-miR-7111-3p
- hsa-miR-1236-3p
- hsa-miR-1281
- hsa-miR-6515-3p
- hsa-miR-1250-3p
- hsa-miR-3183
- hsa-miR-6749-3p
- hsa-miR-4279
